Set: GOBP_POSITIVE_REGULATION_OF_LUTEINIZING_HORMONE_SECRETION
Species: Mus musculus
Database: MSigDB 2026.2.Mm, GO biological process
Description: positive regulation of luteinizing hormone secretion
Exact source: GO:0033686

Members (5):
- Foxl2 (forkhead box L2)
- Gm28040
- Lep (leptin)
- Smad4 (SMAD family member 4)
- Tacr3 (tachykinin receptor 3)
